Gene set: Diabetes Mellitus, Insulin-Dependent
Species: Homo sapiens
Database: Enrichr library DisGeNET
Set type: genes associated with a disease
Resource: https://www.disgenet.org

Genes (955):
CA14, BTC, APP, G6PD, SUOX, TYK2, FLVCR1, CALD1, GSTM2, HNF1B, HNF1A, NEUROG3, PON1, DDX39B, IFNA1, KIR2DS2, IL18RAP, AKR1A1, NEUROD1, FSHMD1A, CD274, GSDMA, ERVK-19, SEC14L3, USO1,
OPN1LW, LBR, FSCN1, HLA-DQA1, MICA, BLTP1, GIMAP4, TRIM40, ZDHHC17, ANGPT1, TCF7L2, STAT5A, CD226, CCL3L1, IL1A, CYP27B1, FGF21, HCP5, SLC25A3, SH2B3, TNFSF15, DEXI, CA2, PAEP, ANXA1,
SMOC1, RUNX1, IL1RN, CD40, IL9, AIRE, CXCL10, IDDM15, GATA4, IL22, NTRK2, CALM1, PSMD12, IKZF3, CALM2, IRAK3, IL21, FOS, CCR4, FGB, SCGB1D4, IL18R1, SHH, PPP1R18, ADD1,
PNPLA3, YY1, CD38, LOC102724594, TSBP1, MT-CO2, RNLS, IL17F, ADA, PDCD1LG2, CSF2, IL17RB, AGTR2, SELENOS, RPS26, LST1, TNFAIP6, PREP, MMP14, ZNF410, HSPA14, TTC3, SNCA, SETD7, INS-IGF2,
TNFRSF4, CTLA4, IL2RB, APOM, CREBBP, CUX2, APOE, PPARG, HPSE2, SUV39H1, DEAF1, MMP12, IDO1, LCN2, LINC00243, BNC2, ID3, MEPE, INSR, SLC2A2, TM7SF2, GEM, EZH2, GNAO1, SERPINE1,
LGALS3, GPSM3, ABCC2, ALDH3A2, BW56, SMAD7, FOXD3, TAGAP, HFE, TNFSF11, TRDN, REN, AGER, REG1A, CYBA, SELP, GCK, SGSM3, IDDM17, STAT5B, VARS2, MSH5, NOTCH3, CCL20, H2AX,
CTSH, SENP1, IL6, ATP2C1, HCG9, TNFSF10, HMGB1, LRP6, LTA, PTH, MUC21, SCD, IL18, SLC60A2, MPP1, ESRRA, GSTT1, PSMB8-AS1, PLA2G7, MBL3P, TADA1, TRBV16, IL6R, MIR193A, ADM,
VWA2, SOCS3, TGFBI, AP4B1-AS1, SLC22A2, SLC5A1, CXCR6, TNDM, TCF19, CYP24A1, IL23R, VEGFA, NES, ERVK-15, CAMSAP2, CXCL8, CR1, HSPD1, EGF, JAZF1-AS1, GRAMD1B, GAB3, MNDA, ESR1, GPR35,
MYDGF, MAPK14, FCGRT, LEP, EHMT1, IL4, AGTR1, FN1, OAS1, BTF3P11, APOA4, IKZF1, PGM1, BCL2, CD209, TUBE1, LPAR2, ATP6V1G2-DDX39B, ADORA1, KL, ADAM10, IDDM8, IL3, LY6G5B, ABCC8,
IL4R, BAG6, SLC22A3, ACAN, TNFAIP3, HLA-DOB, MAP3K1, IGHV3OR16-7, VIL1, IFNA13, ORM1, NOTCH4, S100A8, ADIPOQ, SOCS1, PDCD2, THBS2, HDAC3, HCCS, E2F1, IRF5, IL15, IDDM7, TNFRSF11B, SLC18A2,
SUMO1, CCR1, GSDMB, IGF2, DDX39A, PRRC2A, BTNL2, BMP6, ACTN4, COL1A2, ADRA1A, LIPC, KCTD1, SLC37A4, GSTK1, FASLG, TLR4, DNAH2, YME1L1, MTHFR, FCGR1A, HP, LOC102723407, FGF2, IL12B,
UBXN11, DEFB1, MOK, RBM17, KRIT1, ADORA2A, SLC2A1, FGR, SOD1, REG3A, HLA-C, RPS27A, GALNT3, SELE, HTR1A, HSPA1A, CSN2, GLIS3, TNFSF13B, FTO, LY6G6C, S100A12, ATN1, AXIN2, IKZF4,
HECTD4, LOC105379528, C4A, FAS, NPPA, PPT2-EGFL8, PSMA3, CFB, CDCA5, HCG17, GCHFR, VEGFC, PSMA6, BAAT, ADAMTS5, CTRC, ADCY7, ARSD, IL32, IDE, MAGI3, PDX1, ATG16L1, KCNC4, ST3GAL4,
HAVCR1, TLR3, FGF3, TGFB1, ABCF1, H3P44, IL17A, PTPRU, H3C12, BW62, EPHB4, TXNIP, NFKB1, TRBV20OR9-2, KCNE1, IGF2BP2, MAP3K14, PTPRN2, ITGAM, IDDM6, ADAMTS3, TAP1, MIF, TNFSF4, HLA-DQA2,
QRSL1, ERG, COL1A1, TSHR, GLO1, SERPINC1, FCGR3B, DHCR7, IL2RA, IL12RB2, APRT, MSH5-SAPCD1, RBP4, NCAM1, KIR2DL3, HLA-DPB1, LAIR1, OR7E66P, MGC27382, HT, P4HB, UBASH3A, LY6G6F-LY6G6D, LAD1, ACSL1,
EHMT2, PTEN, CBLB, LRP5, CD1D, TJP1, SIRT1, ZFP57, SDS, RNF5, LY6G6D, ERN1, ISG20, SLC29A3, MSC, ACKR3, SREBF1, LPL, SCO1, CD28, ICOS, TPO, CP, CD14, PRKCSH,
C6orf47, ERBB3, CD59, HSPA1L, IDDM4, KLRD1, PPARGC1A, PSORS1C1, NAT2, ITPR3, VWF, GC, C1QTNF8, HNF4A, FAM167A, REG1B, MPO, VDR, IDDM18, FUT2, EIF5A, FOXP3, BDNF, OR5H5P, SARS1,
PTPN22, NAA25, EIF2AK3, THY1, GPR183, BRS3, SKIC2, PTPN1, GSN, GZMB, IL25, PRKCB, PAG1, OR14J1, FNBP1, SUMO4, ACTB, CUBN, MICB, TRIM31-AS1, CLIP2, IDDM13, FCRL3, CNDP2, IL7,
IL20, CHGA, IL37, HBA1, PRDX4, VPS51, MMP10, HCG21, COL11A2, NUDT1, CYP7A1, MME, MVP, IL33, APPL1, MS4A1, ITGB1, GDF5, ERAP2, IL7R, TCF7, CNDP1, SP3, HLA-DRB4, BATF,
IL2, WG, ABHD16A, SLC44A4, UCP2, APOA5, BW16, WHR1, HCG18, LRRK2, SLCO6A1, IFNG, IL17D, IFNA2, CDK5R1, STAT1, XYLT1, PSMB5, TPGS2, TG, TRBC1, CHDH, APOC3, GCG, FCGR2A,
G6PC1, SLC9C1, GPR42, BCAT1, CARD9, APOA1, CD27, DBP, ANXA11, IL1B, CARINH, NLRP3, VWA7, IRF8, SOX13, TOR1A, KRT20, SPINK1, HOXD8, DES, CDCA7, EFR3B, MIR210, GAL, TXN,
TP53, RAG2, CDK4, NPHS2, DGCR2, ADCY10, IL27, HHEX, TBX21, ITGB2, SLC30A8, B2M, PARP1, CDR3, CASP3, HCG20, SERPINA1, PIK3R3, AKR1B1, IL13, JAK2, INS, HLA-DRB1, STK17B, NOS1,
CRB1, HLA-DQB2, GATA3, HCG15, MMP9, SLC7A9, SMAD3, DDIT3, CETP, RGS1, ADRB1, OR5V1, TBP, ITGB7, LINC01250, LURAP1L, GPX1, FCN2, TH, ADGRL2, ALB, MIR375, CD1A, TNF, GFER,
ELP6, CCL8, IFIH1, ALOX15, BCL2L1, ADRB2, AIFM1, POTEF, NR4A3, GGCT, MPIG6B, SKAP2, SLC11A1, GAD1, CD36, ACP1, MNAT1, SH2D1A, IL23A, SSTR4, CD40LG, MMP3, KIRREL1, THEMIS, LINC-ROR,
ZMIZ1, IGF2-AS, UBE2G1, RGS2, IFNGR2, NRAS, LOC390714, PLA2G6, CXCL12, DCN, DDAH2, PCMT1, GH1, ROBO3, TAF5L, LPA, CAT, RNF180, RASSF7, FCGR3A, APC, PDLIM7, FYN, U2AF1, NLRP1,
CASP12, TAP2, NRXN1, KIR3DL1, LOC102723971, CDKN2A, IGF2R, SOD2, CFTR, IRS1, ABCB1, ALMS1, ZFP36L1, MEG3, ELMO1, HPSE, CCN2, NRP1, HGF, MIR93, HFM1, KIR2DL5B, MIR27A, HMOX1, NOS2,
RNA18SN5, KIR3DL2, CDKN2B, IL10, CALM3, ATXN2L, GAD2, KMT2D, CAPSL, ARID3A, NELFCD, TNFRSF1A, PSMB8, STAT3, TIMP1, HSP90AA1, CD52, PDCD1, CSK, SP140, XYLT2, YES1, AFF3, PSMB9, AOC2,
FCER2, ITGAX, GFAP, ENPP1, GLUL, VAV1, AOC3, PRSS16, ERVK-18, CCR5, PRSS1, NXF1, MIR494, HPGDS, APBB1IP, SLC14A1, ATXN2, GLP1R, ADD2, PRKCQ, UBC, SIRPG, EGFR, MIR155, RTL1,
PRRT1, TXNDC5, RELB, CYC1, CIT, KAT2B, IRF7, IL1R1, LY6G6E, CALCA, MIR125A, CD101, ACE2, IL21-AS1, BW35, TRGV3, RBM45, HLA-DOA, CRP, G6PC2, C1QTNF6, GSTM1, ANXA5, ITGA4, RIGI,
MTRR, NOS3, CBL, DUOX1, HLA-DPA1, SUV39H2, CISH, MYC, CLIP1, ANKRD55, NUDT3, POMC, KIR3DS1, OR10A4, COL9A3, UCP3, GAST, AQP4-AS1, NCR1, IDDM3, LCK, HLA-DRB3, MIR126, SPRR2A, C4B,
IGHG3, SPP1, IDDM11, SPATA2, RASGRP1, FFAR2, HSPA1B, IGHV3-69-1, PTGS2, PTPN2, AIF1, ADAMTS4, HSPA4, KCNJ11, TLR1, USP18, PPT2, SORBS1, SLC2A4, AR, IAPP, RAPGEF5, ACE, CD2AP, PLAU,
UGT1A1, TNFRSF11A, MYO1B, HCRT, CBR1, FADD, PLAAT4, EDNRA, ADIPOR1, ID2, INSM2, IGF1, POLG2, LINC02571, LMO7, CD80, LPP, PCBP4, NOX4, ALDH2, ICA1, IL18BP, ZC3H12A, CLEC16A, DDX46,
LURAP1L-AS1, IL19, HPRT1, AGPAT1, TAB2, ABCG2, CD86, SEL1L, LINC01193, SLC25A20, TIMP3, PRF1, CYBB, DHX16, MT-TT, MBL2, CAMKMT, CDH13, UCP1, GPX4, MEFV, ICAM1, VCAN, ADRA2B, HLA-DRA,
CYP2E1, FLOT1, TLR2, IL17C, FLNB, CYP2D6, HLA-DQB1, IL12A, PSMC6, PTPRN, CLEC2D, PVT1, DOCK8, CARD8, MAFA, UNC5D, BMAL2, GLB1, CD69, RAMP2, PRDM10, CRYZ, ATF3, NPY, GPT,
DDOST, SGF29, MADCAM1, EIF4E, TRIM31, FLNA, DUOX2, HCG23, ESD, C2, INPPL1, OLIG2, DLK1, GIMAP7, HRAS, ZGLP1, HLA-A, ACOXL, SLC30A10, AAVS1, ABCC11, ABCA1, DHPS, NFKBIA, ADAMTS1,
PRKD2, BCL2L15, BACH2, TRB, RPL17, C3, CHRM2, TNFRSF9, LTBR, DNAJC3, VCAM1, CCL11, PAX4, CTSB, HLA-DMB, ERRFI1, MIR34A, PTPRC, DDAH1, KIR2DS4, CTSL, ANGPT2, NQO1, SEC14L2, ATP4A,
CCL2, SEMA6A, WFS1, MAS1, UPK3B, NUDT10, IL33R, UNC13B, ADH5, HSD11B2, BGLAP, LY6G5C, HES1, DPT, LOC105369230, TGM2, CPE, GPANK1, SELL, MIOX, DDX19A, HSPA2, MIR146A, RENBP, CRYGD,
TTR, AGT, CXCR3, BLK, KIR2DL5A, DUSP1, TNXB, ANPEP, BLNK, CD3E, STAT4, CYP2R1, ACR, C4B_2, BMP2, BAD, ABO, GIMAP5, ERVK-11, CCR2, HSPA5, GLRA3, HLA-B, DPYD, FOXM1,
HLA-L, NOD2, TUBB4B, ENG, VTCN1
